Organism: Rattus norvegicus
Source: Gene Ontology annotations
Aspect: biological process
Further genes annotated only to more specific terms: 521
Evidence codes: IEA electronic annotation; IEP expression pattern; ISO sequence orthology; ISS sequence or structural similarity

Genes annotated directly (11):
- Abcc9 (ATP binding cassette subfamily C member 9): acts upstream of or within, ISO
- Abcg2 (ATP binding cassette subfamily G member 2): acts upstream of or within, ISO
- Col6a1 (collagen type VI alpha 1 chain): acts upstream of or within, ISO
- Nos1 (nitric oxide synthase 1): involved in, IEA
- Nos2 (nitric oxide synthase 2): involved in, IEA
- Nos3 (nitric oxide synthase 3): involved in, IEA
- Nppc (natriuretic peptide C): involved in, IEA; ISO
- Slc1a1 (solute carrier family 1 member 1): acts upstream of or within, ISO | involved in, ISO
- Slc39a12 (solute carrier family 39 member 12): involved in, IEP PMID:26258299
- Trpc2 (transient receptor potential cation channel subfamily C member 2): involved in, ISS; ISO
- Xndc1n (XRCC1 N-terminal domain containing 1, N-terminal like): involved in, ISS; ISO

GO term: response to decreased oxygen levels
Any process that results in a change in state or activity of a cell or an organism (in terms of movement, secretion, enzyme production, gene expression, etc.) as a result of a stimulus reflecting a decline in the level of oxygen.
Identifier: GO:0036293
Synonyms: response to lowered oxygen levels
Parent terms: is a response to oxygen levels
Child terms with annotated genes: response to hypoxia (503); response to anoxia (8); cellular response to decreased oxygen levels (247); response to oxygen-glucose deprivation (15)
